phenylethylamine metabolic process
Mus musculus, Gene Ontology annotations

The chemical reactions and pathways involving phenylethylamine, an amine with pharmacological properties similar to those of amphetamine, occurs naturally as a neurotransmitter in the brain, and is present in chocolate and oil of bitter almonds.

Identifier: GO:0042443
Synonyms: phenylethylamine metabolism
Parent terms: is a biogenic amine metabolic process
Child terms with annotated genes: phenylethylamine catabolic process (2)
Aspect: biological process
Evidence codes: ISO sequence orthology

Genes annotated directly (1):
- Maoa (monoamine oxidase A): involved in, ISO

Further genes annotated to more specific terms (1):
Maob
